prolyl-tRNA aminoacylation (GO:0006433)
Homo sapiens, miEAA, GO Annotations indirect mature

microRNAs (31):
hsa-miR-4530, hsa-miR-6883-5p, hsa-miR-4716-3p, hsa-miR-874-5p, hsa-miR-6722-3p, hsa-miR-6089, hsa-miR-6794-5p, hsa-miR-214-3p, hsa-miR-6798-5p, hsa-miR-4649-3p, hsa-miR-181a-2-3p, hsa-miR-7111-5p, hsa-miR-4723-5p, hsa-miR-3619-5p, hsa-miR-193b-3p, hsa-miR-5092, hsa-miR-1208, hsa-miR-6510-5p, hsa-miR-155-5p, hsa-miR-6509-3p, hsa-miR-6825-5p, hsa-miR-5698, hsa-miR-6785-5p, hsa-miR-1909-3p, hsa-miR-761,
hsa-miR-4728-5p, hsa-miR-6870-5p, hsa-miR-5008-5p, hsa-miR-4423-3p, hsa-miR-140-3p, hsa-miR-149-3p
